# MP_DECREASED_INTERLEUKIN_1_ALPHA_SECRETION

Organism: Mus musculus
Source: MSigDB 2026.2.Mm, Mammalian Phenotype Ontology

reduction in the production or release of an interleukin-1 subtype that occurs as a membrane-bound pro-protein form that is cleaved by proteases to form a secreted mature form; both membrane-bound and secreted forms of interleukin-1alpha are biologically active

Members (6):
Pycard, Cxcl5, Cul5, Nlrp1b, Il33, Casp4

Exact source: MP:0008655
